GO term: calcium-dependent protein serine/threonine phosphatase activity
Species: Aspergillus nidulans FGSC A4
Database: Gene Ontology annotations
Description: Catalysis of the reactions: protein serine phosphate + H2O = protein serine + phosphate; and protein threonine phosphate + H2O = protein threonine + phosphate. These reactions require the presence of calcium ions.
Identifier: GO:0004723
Synonyms: calcium-dependent protein serine/threonine phosphatase, intrinsic catalyst activity
Parent terms: is a protein serine/threonine phosphatase activity
Child terms with annotated genes: calmodulin-dependent protein phosphatase activity (1)
Aspect: molecular function
Evidence codes: IEA electronic annotation; ISA sequence alignment

Genes annotated directly (2):
- cnaA: enables, ISA PMID:8070419
- cnaB (calcineurin regulatory subunit B): contributes to, IEA
